# FTY720 Phosphate

Organism: Homo sapiens
Source: Probes & Drugs

Targets (5):
- S1PR1 (sphingosine-1-phosphate receptor 1): agonist; biochemical pActivity 9.5; cellular pActivity 9.3
- S1PR2 (sphingosine-1-phosphate receptor 2): agonist; biochemical pActivity 7.46; cellular pActivity 7.54
- S1PR3 (sphingosine-1-phosphate receptor 3): agonist; biochemical pActivity 8.3; cellular pActivity 7.92
- S1PR4 (sphingosine-1-phosphate receptor 4): agonist; biochemical pActivity 7.91; cellular pActivity 8.4
- S1PR5 (sphingosine-1-phosphate receptor 5): agonist; biochemical pActivity 9.22; cellular pActivity 8.4
